Organism: Mus musculus
Source: Gene Ontology annotations
Aspect: molecular function
Evidence codes: EXP inferred from experiment; IBA biological aspect of ancestor; IEA electronic annotation; IMP mutant phenotype; ISO sequence orthology

Genes annotated directly (2):
- Ddt: enables, IBA; ISO
- Mif (macrophage migration inhibitory factor (glycosylation-inhibiting factor)): enables, EXP PMID:10933783; IMP (occurs in intestine) PMID:16285950; EXP PMID:16780921; EXP PMID:19188446; 3 more

GO term: phenylpyruvate tautomerase activity
Catalysis of the reaction: keto-phenylpyruvate = enol-phenylpyruvate.
Identifier: GO:0050178
Synonyms: phenylpyruvate keto--enol tautomerase activity; phenylpyruvate keto-enol-isomerase activity; phenylpyruvic keto--enol isomerase activity
Parent terms: is a intramolecular oxidoreductase activity, interconverting keto- and enol-groups
